NAPHAZOLINE HYDROCHLORIDE
Homo sapiens, Harmonizome dataset DGIdb Drug Targets 2026

Link: https://dgidb.org/results?searchType=drug&searchTerms=NAPHAZOLINE HYDROCHLORIDE
Set type: drug
Association: protein-drug associations by data aggregation and curation
Measurement: association by data aggregation

Genes (7):
TAAR1, ADRA2B, ADRA1B, ADRA1D, ADRA2A, ADRA2C, ADRA1A
